# lancl1

Organism: Homo sapiens
Source: Harmonizome dataset GeneRIF Biological Term Annotations
Set type: biological term
Association: gene-biological term associations from literature-supported statements describing functions of genes
Measurement: association by literature curation

LanC lantibiotic synthetase component C-like 1 (bacterial). This gene encodes a loosely associated peripheral membrane protein related to the LanC family of bacterial membrane-associated proteins involved in the biosynthesis of antimicrobial peptides. This protein may play a role as a peptide-modifying enzyme component in eukaryotic cells. Previously considered a member of the G-protein-coupled receptor superfamily, this protein is now in the LanC family. Multiple alternatively spliced variants, encoding the same protein, have been identified. [provided by RefSeq, Nov 2008] (NCBI Entrez Gene Database, 10314)

Genes (2):
EPS8, LANCL1
